Organism: Homo sapiens
Source: Harmonizome dataset GO Biological Process Annotations 2015
Set type: biological process

Genes (53):
PPP1CC, GYG1, IL6ST, PPP1R1A, AKT1, GYS1, PYGM, PHKG2, PHKA2, GCK, PPP1R3A, PPP1R2, AKT2, GNMT, MGAM, PHKG1, PYGL, PPP1R3D, TCF7L2, PPP1CB, ADRB1, GSK3B, PGM2, G6PC1, PGM2L1,
PGM5, NHLRC1, PER2, UBB, PHKB, UBC, PYGB, PPP1R3C, PRKAG2, GYS2, PPP1R3B, GSK3A, PCDH12, GBE1, PPP1CA, UGP2, STK40, PGM1, PRKAG3, UBA52, GAA, PHKA1, NR1D1, RPS27A, GYG2,
AGL, CPS1, PPP1R3E

Gene set: cellular glucan metabolic process
The chemical reactions and pathways involving glucans, polysaccharides consisting only of glucose residues. (Gene Ontology, GO_0006073)
Link: http://amigo.geneontology.org/amigo/term/GO:0006073
